Organism: Homo sapiens
Source: Human Phenotype Ontology gene annotations

Genes with this phenotype in their diseases (12):
- EDN3 (endothelin 3): Waardenburg syndrome type 4B (OMIM:613265); Waardenburg-Shah syndrome (ORPHA:897, very frequent)
- EDNRB (endothelin receptor type B): ABCD syndrome (OMIM:600501, 1/1); Waardenburg syndrome type 4A (OMIM:277580); Waardenburg-Shah syndrome (ORPHA:897, very frequent)
- KIT (KIT proto-oncogene, receptor tyrosine kinase): Piebaldism (ORPHA:2884, frequent)
- MC1R (melanocortin 1 receptor): Oculocutaneous albinism type 2 (ORPHA:79432, occasional)
- MITF (melanocyte inducing transcription factor): Waardenburg syndrome type 2A (OMIM:193510); Tietz syndrome (OMIM:103500, 11/11); Waardenburg-Shah syndrome (ORPHA:897, very frequent)
- MLPH (melanophilin): Griscelli syndrome type 3 (OMIM:609227, 2/2)
- MYO5A (myosin VA): Griscelli syndrome type 1 (OMIM:214450, 2/2)
- OCA2 (OCA2 melanosomal transmembrane protein): Oculocutaneous albinism type 2 (ORPHA:79432, occasional)
- PAX3 (paired box 3): Waardenburg syndrome type 1 (ORPHA:894, very frequent); Waardenburg syndrome type 1 (OMIM:193500); Waardenburg syndrome type 3 (OMIM:148820, 2/2)
- SNAI2 (snail family transcriptional repressor 2): Piebaldism (ORPHA:2884, frequent)
- SOX10 (SRY-box transcription factor 10): Waardenburg syndrome type 4C (OMIM:613266); Waardenburg syndrome type 2E (OMIM:611584); PCWH syndrome (OMIM:609136); 1 more
- TYRP1 (tyrosinase related protein 1): Oculocutaneous albinism type 3 (ORPHA:79433, occasional)

Phenotype: White eyelashes
White color (lack of pigmentation) of the eyelashes.
Identifier: HP:0002227
Synonyms: Blonde eyelashes; Depigmented eyelashes; Pale eyelashes
Parent terms: is a Abnormal eyelash morphology; is a Abnormality of hair pigmentation
